Disease: frontometaphyseal dysplasia 2
Species: Drosophila melanogaster
Database: Alliance of Genome Resources disease annotations
Description: A frontometaphyseal dysplasia characterized by generalized skeletal dysplasia, deafness, urogenital defects and an increased tendency to form keloid scars that has material basis in heterozygous mutation in MAP3K7 on chromosome 6q15.
Identifier: DOID:0111787
Synonyms: FMD2
Parent terms: is a autosomal dominant disease; is a frontometaphyseal dysplasia
Evidence codes: IEA electronic annotation

Associated genes (2):
- Tak1 (TGF-beta activated kinase 1): implicated via orthology, IEA based on MAP3K7 (Hsa)
- Takl1 (Tak1-like 1): implicated via orthology, IEA based on MAP3K7 (Hsa)
